# Hypocalciuria

Organism: Homo sapiens
Source: Human Phenotype Ontology gene annotations

An abnormally decreased calcium concentration in the urine.

Genes with this phenotype in their diseases (11):
- AP2S1 (adaptor related protein complex 2 subunit sigma 1): familial hypocalciuric hypercalcemia 3 (OMIM:600740)
- CASR (calcium sensing receptor): familial hypocalciuric hypercalcemia 1 (OMIM:145980, 1/1)
- CLCNKB (chloride voltage-gated channel Kb): Bartter disease type 3 (OMIM:607364, 11/17)
- CLDN10 (claudin 10): HELIX syndrome (OMIM:617671)
- CYP27B1 (cytochrome P450 family 27 subfamily B member 1): vitamin D-dependent rickets, type 1A (OMIM:264700, 1/1)
- FAM20A (FAM20A golgi associated secretory pathway pseudokinase): Enamel-renal syndrome (ORPHA:1031, frequent)
- FXYD2 (FXYD domain containing ion transport regulator 2): renal hypomagnesemia 2 (OMIM:154020, 2/4)
- GNA11 (G protein subunit alpha 11): familial hypocalciuric hypercalcemia 2 (OMIM:145981)
- KCNJ10 (potassium inwardly rectifying channel subfamily J member 10): EAST syndrome (OMIM:612780)
- PHEX (phosphate regulating endopeptidase X-linked): X-linked hypophosphatemia (ORPHA:89936, very frequent)
- SLC12A3 (solute carrier family 12 member 3): Gitelman syndrome (OMIM:263800)

Identifier: HP:0003127
Synonyms: Low urine calcium levels
Parent terms: is a Abnormality of urine calcium concentration
